Organism: Homo sapiens
Source: RegNetwork

Targets (17):
MTA1 CTNNB1 TXK EPRS1 SMAD4 ENDOV NELFA ARAF HDAC11 FRMD5 DNAJA1 ARPC4 CDKN1A GSTM4 AAMP CCND1 SERF2

Regulator: NELFCD (negative elongation factor complex member C/D)
